external male genital organ
Homo sapiens, Harmonizome dataset TISSUES Curated Tissue Protein Expression Evidence Scores

The external genitalia in the male, comprising the penis, scrotum, and urethra. (BRENDA Tissue and Enzyme Source Ontology, BTO_0003097)

Set type: tissue
Association: protein-tissue associations by integrating evidence from manual literature curation
Measurement: association by literature curation

Genes (63):
ABCC8 ADGRE5 ADH7 AKT1 ARID5A ARID5B BDKRB2 CCL11 CCL13 CD44 CD86 CDC123 CDSN CNOT9 COA8 COL17A1 COL9A2 CPOX DLX3 DLX4 DSC1 DSC3 DSG1 DSP DUSP1
DUSP6 EGR1 EXOC4 FGF9 FGFR1 FLG FLG2 GBP2 GCLC GSK3A HMOX1 IFIT3 KRT10 LORICRIN LTBP2 MGST1 MTHFD1 NFIB NFIX PCMT1 PDE3A PDGFRA PLXNC1 PTPRK PTX3
SCEL SCFD1 SERPING1 SPINK6 TGM3 TGM5 TNFRSF10B TNFRSF10C TNFRSF10D TRUB1 TUBB UBE2S YY1
